Organism: Rattus norvegicus
Source: miEAA, miRWalk GO mature

microRNAs (4):
- rno-let-7d-5p
- rno-miR-124-3p
- rno-miR-134-5p
- rno-miR-376b-5p

microRNA set: GO0007411 axon guidance
